Organism: Homo sapiens
Source: Gene Ontology annotations
Aspect: molecular function
Evidence codes: IDA direct assay; IEA electronic annotation

Genes annotated directly (2):
- GLUD1: enables, IDA PMID:11032875; IEA
- GLUD2: enables, IDA PMID:11032875; IEA

GO term: L-glutamate dehydrogenase [NAD(P)+] activity
Catalysis of the reaction: L-glutamate + NAD(P)+ + H2O = 2-oxoglutarate + NH4+ + NAD(P)H + H+.
Identifier: GO:0004353
Synonyms: L-glutamate:NAD(P)+ oxidoreductase (deaminating)
Parent terms: is a amino-acid dehydrogenase [NAD(P)+] activity
Child terms with annotated genes: L-glutamate dehydrogenase (NAD+) activity (2); L-glutamate dehydrogenase (NADP+) activity (2)
